abnormal circulating interleukin-10 level
Mus musculus (genes given as human orthologs), Harmonizome dataset MPO Gene-Phenotype Associations

anomaly in the amount in the blood of a cytokine produced by a variety of cell types, including T-cells, monocytes, dendritic cells and epithelial cells that exerts a variety of effects on immunoregulation and inflammation (Mammalian Phenotype Ontology, MP_0008590)

Link: http://www.informatics.jax.org/searches/Phat.cgi?id=MP:0008590
Set type: phenotype
Association: gene-phenotype associations from phenotyping studies of knockout mice
Measurement: association by various assays depending on phenotype

Genes (22):
- APEX1 (apurinic/apyrimidinic endodeoxyribonuclease 1)
- CCL13 (C-C motif chemokine ligand 13)
- CD19 (CD19 molecule)
- DUSP1 (dual specificity phosphatase 1)
- FOS (Fos proto-oncogene, AP-1 transcription factor subunit)
- FOXP3 (forkhead box P3)
- IL10 (interleukin 10)
- IL6 (interleukin 6)
- IRF1 (interferon regulatory factor 1)
- ITGAL (integrin subunit alpha L)
- LDLR (low density lipoprotein receptor)
- MMP9 (matrix metallopeptidase 9)
- MYD88 (MYD88 innate immune signal transduction adaptor)
- NFIL3 (nuclear factor, interleukin 3 regulated)
- OLR1 (oxidized low density lipoprotein receptor 1)
- OSMR (oncostatin M receptor)
- PCSK1 (proprotein convertase subtilisin/kexin type 1)
- PRF1 (perforin 1)
- PTPN6 (protein tyrosine phosphatase non-receptor type 6)
- SIRT3 (sirtuin 3)
- TBK1 (TANK binding kinase 1)
- TIPE2 (TNF alpha induced protein 8 like 2)
